# acetylpyruvate hydrolase activity

Organism: Schizosaccharomyces pombe
Source: Gene Ontology annotations
Aspect: molecular function
Evidence codes: IBA biological aspect of ancestor

Catalysis of the reaction: acetylpyruvate + H2O = acetate + H+ + pyruvate.

Genes annotated directly (1):
- oaa1 (acylpyruvase Oaa1): enables, IBA

Identifier: GO:0018773
Parent terms: is a hydrolase activity, acting on carbon-carbon bonds, in ketonic substances
